mesenchymal cell
Homo sapiens, TISSUES (Jensen lab), knowledge channel; confidence from 1 to 5

An undifferentiated cell found in mesenchyme and capable of differentiating into various specialized connective tissues.

Identifier: BTO:0002625
Parent terms: part of mesenchyme
Aspect: BrendaTissueOBO

Genes annotated directly (1):
- C11orf68 (chromosome 11 open reading frame 68): confidence 4, UniProtKB-RC
